Organism: Homo sapiens
Source: Enrichr library Virus-Host PPI P-HIPSTer 2020
Set type: human proteins that interact, or are predicted to interact, with a virus or viral protein
Resource: http://phipster.org/

Genes (16):
ARHGEF4 GRB2 YWHAH STAT3 SUMO2 NPM1 FN1 YWHAZ STAT1 SFN YWHAG SRC ATM YWHAB YWHAE YWHAQ

Gene set: Human rhinovirus B52 2A
